altered susceptibility to viral infection
Mus musculus (genes given as human orthologs), Harmonizome dataset MPO Gene-Phenotype Associations

a change in the likelihood that an organism will develop ill effects from a viral infection or from components of or toxins produced by a virus (Mammalian Phenotype Ontology, MP_0020185)

Link: http://www.informatics.jax.org/searches/Phat.cgi?id=MP:0020185
Set type: phenotype
Association: gene-phenotype associations from phenotyping studies of knockout mice
Measurement: association by various assays depending on phenotype

Genes (136):
- ADAR (adenosine deaminase RNA specific)
- AIM2 (absent in melanoma 2)
- AP3B1 (adaptor related protein complex 3 subunit beta 1)
- APOBEC3B (apolipoprotein B mRNA editing enzyme catalytic subunit 3B)
- ARHGEF2 (Rho/Rac guanine nucleotide exchange factor 2)
- ATF2 (activating transcription factor 2)
- BCL2L12 (BCL2 like 12)
- BST2 (bone marrow stromal cell antigen 2)
- CCL3L3 (C-C motif chemokine ligand 3 like 3)
- CCR1 (C-C motif chemokine receptor 1)
- CCR2 (C-C motif chemokine receptor 2)
- CCR5 (C-C motif chemokine receptor 5)
- CCR6 (C-C motif chemokine receptor 6)
- CD14 (CD14 molecule)
- CD200R1 (CD200 receptor 1)
- CD207 (CD207 molecule)
- CD274 (CD274 molecule)
- CD4 (CD4 molecule)
- CD70 (CD70 molecule)
- CD8A (CD8 subunit alpha)
- CEACAM1 (CEA cell adhesion molecule 1)
- CGAS (cyclic GMP-AMP synthase)
- CLEC4G (C-type lectin domain family 4 member G)
- CXCL10 (C-X-C motif chemokine ligand 10)
- CXCR2 (C-X-C motif chemokine receptor 2)
- CXCR3 (C-X-C motif chemokine receptor 3)
- CXCR4 (C-X-C motif chemokine receptor 4)
- DDIT3 (DNA damage inducible transcript 3)
- DGKZ (diacylglycerol kinase zeta)
- DHX58 (DExH-box helicase 58)
- DICER1 (dicer 1, ribonuclease III)
- DMD (dystrophin)
- DTNBP1 (dystrobrevin binding protein 1)
- EIF2AK2 (eukaryotic translation initiation factor 2 alpha kinase 2)
- EIF2AK4 (eukaryotic translation initiation factor 2 alpha kinase 4)
- FAS (Fas cell surface death receptor)
- FASLG (Fas ligand)
- FGL2 (fibrinogen like 2)
- FLT3 (fms related receptor tyrosine kinase 3)
- FOXN1 (forkhead box N1)
- GAB2 (GRB2 associated binding protein 2)
- GRB2 (growth factor receptor bound protein 2)
- GZMM (granzyme M)
- HAVCR2 (hepatitis A virus cellular receptor 2)
- HLA-E (major histocompatibility complex, class I, E)
- HPS5 (HPS5 biogenesis of lysosomal organelles complex 2 subunit 2)
- IFIH1 (interferon induced with helicase C domain 1)
- IFIT1B (interferon induced protein with tetratricopeptide repeats 1B)
- IFIT2 (interferon induced protein with tetratricopeptide repeats 2)
- IFITM3 (interferon induced transmembrane protein 3)
- IFNAR1 (interferon alpha and beta receptor subunit 1)
- IFNAR2 (interferon alpha and beta receptor subunit 2)
- IFNB1 (interferon beta 1)
- IFNE (interferon epsilon)
- IFNG (interferon gamma)
- IFNGR1 (interferon gamma receptor 1)
- IGHM (immunoglobulin heavy constant mu)
- IKBKE (inhibitor of nuclear factor kappa B kinase subunit epsilon)
- IL15 (interleukin 15)
- IL1B (interleukin 1 beta)
- IL2 (interleukin 2)
- IL34 (interleukin 34)
- IL6 (interleukin 6)
- ILF3 (interleukin enhancer binding factor 3)
- IRF1 (interferon regulatory factor 1)
- IRF3 (interferon regulatory factor 3)
- IRF4 (interferon regulatory factor 4)
- IRF7 (interferon regulatory factor 7)
- IRF8 (interferon regulatory factor 8)
- IRF9 (interferon regulatory factor 9)
- JCHAIN (joining chain of multimeric IgA and IgM)
- KCNJ8 (potassium inwardly rectifying channel subfamily J member 8)
- KHSRP (KH-type splicing regulatory protein)
- KLRK1 (killer cell lectin like receptor K1)
- LTA (lymphotoxin alpha)
- LYST (lysosomal trafficking regulator)
- MAVS (mitochondrial antiviral signaling protein)
- MBP (myelin basic protein)
- MBTPS1 (membrane bound transcription factor peptidase, site 1)
- MMP9 (matrix metallopeptidase 9)
- MSR1 (macrophage scavenger receptor 1)
- MST1R (macrophage stimulating 1 receptor)
- MX1 (MX dynamin like GTPase 1)
- MYD88 (MYD88 innate immune signal transduction adaptor)
- NCF1 (neutrophil cytosolic factor 1)
- NCR1 (natural cytotoxicity triggering receptor 1)
- NFE2 (nuclear factor, erythroid 2)
- NFKB1 (nuclear factor kappa B subunit 1)
- NLRX1 (NLR family member X1)
- OASL (2'-5'-oligoadenylate synthetase like)
- PADI4 (peptidyl arginine deiminase 4)
- PELI3 (pellino E3 ubiquitin protein ligase family member 3)
- PIAS1 (protein inhibitor of activated STAT 1)
- PIK3CG (phosphatidylinositol-4,5-bisphosphate 3-kinase catalytic subunit gamma)
- PLCB2 (phospholipase C beta 2)
- PLCG2 (phospholipase C gamma 2)
- PLP1 (proteolipid protein 1)
- PPM1D (protein phosphatase, Mg2+/Mn2+ dependent 1D)
- PRF1 (perforin 1)
- PSMB9 (proteasome 20S subunit beta 9)
- PYCARD (PYD and CARD domain containing)
- RAB27A (RAB27A, member RAS oncogene family)
- RELB (RELB proto-oncogene, NF-kB subunit)
- RIGI (RNA sensor RIG-I)
- RNASEL (ribonuclease L)
- SAMD9L (sterile alpha motif domain containing 9 like)
- SAMHD1 (SAM and HD domain containing deoxynucleoside triphosphate triphosphohydrolase 1)
- SARM1 (sterile alpha and TIR motif containing 1)
- SELENOK (selenoprotein K)
- SERPINB9 (serpin family B member 9)
- SFN (stratifin)
- SFTPA1 (surfactant protein A1)
- SFTPD (surfactant protein D)
- SH2D1A (SH2 domain containing 1A)
- SLAMF1 (signaling lymphocytic activation molecule family member 1)
- SOCS1 (suppressor of cytokine signaling 1)
- SPP1 (secreted phosphoprotein 1)
- STAT1 (signal transducer and activator of transcription 1)
- STAT2 (signal transducer and activator of transcription 2)
- STAT6 (signal transducer and activator of transcription 6)
- STING1 (stimulator of interferon response cGAMP interactor 1)
- STX11 (syntaxin 11)
- TICAM1 (TIR domain containing adaptor molecule 1)
- TLR2 (toll like receptor 2)
- TLR3 (toll like receptor 3)
- TLR4 (toll like receptor 4)
- TLR9 (toll like receptor 9)
- TNF (tumor necrosis factor)
- TNFRSF10A (TNF receptor superfamily member 10a)
- TRAFD1 (TRAF-type zinc finger domain containing 1)
- TYK2 (tyrosine kinase 2)
- TYROBP (transmembrane immune signaling adaptor TYROBP)
- UNC13D (unc-13 homolog D)
- UNC93B1 (unc-93B1 regulator of TLR signaling)
- USP21 (ubiquitin specific peptidase 21)
- XPR1 (xenotropic and polytropic retrovirus receptor 1)
